# negative regulation of cell death (GO:0060548)

Organism: Caenorhabditis elegans
Source: WormEnrichr library GO Biological Process AutoRIF Predicted zscore
Set type: genes predicted for the term from their co-expression with genes already linked to it

Genes (200):
dlg-1, sox-2, Y54G2A.26, cpna-5, hst-3.2, jip-1, lrch-1, magi-1, daf-19, fmil-1, F38B6.6, Y43F8C.3, ncam-1, bam-2, kal-1, F54C8.6, ephx-1, lin-28, madd-2, osm-1, ceh-58, vab-15, dsh-1, hbl-1, F47G4.4,
Y17G9B.8, flcn-1, unc-115, gogo-1, ceh-31, lst-6, egl-30, anoh-2, ptp-3, skr-21, syd-9, ceh-34, R05G6.10, dgn-1, unc-16, F53C3.5, nlr-1, miz-1, pros-1, zfh-2, egl-27, Y64G10A.7, gpb-1, afd-1, nrx-1,
sup-37, sad-1, vab-1, ddr-2, lat-1, lad-2, aat-3, plx-2, cank-26, unc-94, F32D1.3, ast-1, zfp-1, spk-1, unc-3, cnt-2, ZK512.1, pkc-1, K02A6.3, C35E7.4, jmjd-3.1, cls-3, agr-1, smp-1, lin-59,
tex-2, mapk-15, aipr-1, csk-1, mel-11, nhr-20, mob-3, unc-14, grk-1, unc-53, F20C5.6, jnk-1, C32D5.7, K09F5.6, twf-2, F21C10.3, unc-2, M01B12.4, jac-1, tbx-2, scd-1, spc-1, F28E10.1, ceh-20, ttyh-1,
F26F12.3, hmp-1, mig-38, unc-86, csnk-1, lron-11, syd-1, unc-73, kvs-2, prkl-1, igcm-4, nhr-4, ldb-1, ceh-48, rho-1, T28B8.1, rin-1, C29H12.6, ZK287.1, frm-7, rbf-1, lin-17, Y97E10AR.1, F33G12.6, ceh-6,
ehs-1, W06H8.6, ttx-1, F14B4.1, max-1, arrd-4, lin-23, cbp-1, F07C6.4, tbb-4, C16H3.3, efn-4, K10C3.4, let-526, T28B11.1, tol-1, Y50D7A.8, F10E7.9, F07A5.4, K04F10.2, F28C1.3, bris-1, dip-2, rgs-1, F57G12.1,
C17H11.6, ddr-1, scpl-3, rig-1, mbk-2, che-2, lgl-1, exc-7, C14A11.2, rgs-6, zag-1, bug-1, R04E5.8, rsf-1, nhl-2, dyf-7, unc-108, K05F1.6, aex-3, fmi-1, pac-1, set-19, rab-11.1, hlh-30, F54E4.3,
nhr-1, F57A8.1, mnk-1, pis-1, M03C11.1, mab-20, lim-4, C05E11.3, B0198.3, sma-9, pmk-3, vab-3, atf-7, rig-5, B0250.12, dma-1, sol-1, C08F1.11, sup-12, W03G11.4, Y73F8A.5, ret-1, Y102A11A.9, F13E9.11, M01B2.10
